# MP_DECREASED_CD8_POSITIVE_ALPHA_BETA_T_CELL_NUMBER

Organism: Mus musculus
Source: MSigDB 2026.2.Mm, Mammalian Phenotype Ontology

reduction in the number of the regulatory subset of T lymphocytes that are involved in MHC class I restricted interactions

Members (209):
1700016L21Rik, Abcg8, Acp2, Adam28, Agk, Aldh2, Apbb1ip, Arhgap45, Arhgef1, Arhgef6, Asah1, Asb7, Atm, B2m, Bach2, Bahd1, Bcl2, Bcl3, Bclaf1, Brd2, Cadm1, Card11, Casp8, Ccdc88b, Ccr1,
Ccr6, Cd247, Cd274, Cd3d, Cd3e, Cd3g, Cd44, Cd70, Cd8a, Cd8b1, Cdk6, Cimap2, Clpp, Cmtm4, Cog6, Coro1a, Cpm, Cxcl10, Cxcr2, Cyld, Cyrib, Dcaf15, Dclre1c, Dgkz, Diaph1,
Dicer1, Dll1, Dock2, Dock8, Dph6, Duoxa2, Elk4, Elmo1, Esr1, Ets1, Fam234b, Fas, Fbxo7, Fcrl2, Fnip1, Gimap1, Gimap5, Gmds, Gpatch4, Gper1, Gpr18, Grap2, Grk6, Gt(ROSA)26Sor, H2-Ab1,
H2-K1, Hax1, Hbs1l, Hcn2, Hcst, Hivep2, Hmgb1, Id2, Ifngr1, Ighm, Ikbkb, Il15, Il15ra, Il2rb, Il2rg, Il7r, Inpp5d, Irf1, Irf8, Itgal, Itgb2, Itk, Itpkb, Jak3, Kdelr1,
Klhl6, Klrc1, Kras, Lair1, Lat, Lbr, Lck, Lcp2, Lig4, Lmbr1l, Lrfn2, Lrrc8a, Ltbr, Lyg1, Mavs, Mcl1, Mdm4, Mgl2, Mmp19, Msi2, Ncaph2, Ncf2, Nckap1l, Ncr1, Ndst3,
Nek8, Nfkb2, Nfkbia, Nlrc5, Nlrp1a, Npy1r, Nr3c1, Nub1, Nup210, P2rx5, Pax1, Paxx, Pbx1, Pdcd1, Pdcd1lg2, Pik3cg, Pla2g10, Pnp, Ppm1d, Ppp3cb, Prkch, Prkcq, Prkdc, Prss50, Psmb10,
Psmb11, Psmb9, Ptprc, Rac2, Rag1, Rag2, Rasa3, Rasgrp1, Rassf2, Rel, Rhoh, Rnf8, Rorc, Rpl22, Runx1, Ruvbl2, Rwdd1, Samd3, Serf1, Serpina3g, Sgpl1, Siglecg, Sirt1, Sit1, Slfn2,
Snrnp40, Spi1, Spns2, St8sia1, Stat1, Stat2, Stat5a, Stat5b, Stk4, Tap1, Tap2, Tapbp, Tcf7, Tespa1, Themis, Ticam1, Tmc6, Tmc8, Tmem127, Tmprss6, Tnfrsf9, Tpp2, Traf2, Traf3ip3, Txnip,
Urah, Usp12, Vav1, Xrcc5, Zap70, Zbtb1, Zc3h12c, Zeb1, Zfp335

Exact source: MP:0008079
